Transcription factor: L3MBTL3 (L3MBTL histone methyl-lysine binding protein 3)
Species: Homo sapiens
Database: ChEA3 tissue library, muscle
Content: genes co-expressed with the factor in samples of this tissue

Co-expressed genes (300):
ADSS2, MGAT2, IKBIP, TMEM87B, MINPP1, SEC22B, CMTM6, ERP44, SPTLC1, YIPF5, FKBP14, STT3A, PGM3, EXT2, MED8, FAM91A1, SLC39A6, ARPC5, ATP11C, TMED2, TXNDC12, DNAJC1, ERI1, FZD6, SEC23B,
SSR1, LMAN1, SLC71A2, ENTPD7, RIPK2, KDELR2, GLIPR1, BBOF1, TMED7-TICAM2, PDIA3, CALU, BDNF, ALDH18A1, MICB, MTHFD1L, MTMR2, AP3S1, GOLM2, ODF2, PAPSS2, GNG12, ARF4, SLC9B2, CKAP4, L3HYPDH,
KLHL5, ATP2C1, PDIA5, STX12, WDFY1, GTF2E2, NUS1, MPZL1, AMMECR1, NECAP2, SEC24D, CTTNBP2NL, SMIM15, RP2, DPY19L1, EDEM1, ATP6AP2, MAP4K5, KDELR3, RDH11, LRRC59, TXNDC5, KYAT3, TMEM263, SERPINB8,
ZMPSTE24, SLC50A1, UBLCP1, AMPD2, TMED7, SERP1, POGLUT2, SLC35B3, ELOVL5, TWF1, SNX7, SEC31A, RPN2, CDYL2, RNF145, CDC50A, FAF2, SLC25A43, CLTA, GOLGA5, CDR2, DZIP1, ZDHHC20, CAP1, YES1,
DYRK3, POFUT1, GJA1, CTBS, GLB1, TBC1D9, PRRC1, ARCN1, ZFP69B, LZTFL1, GLT8D1, ANKRD42, GPX8, TMEM165, FUCA2, CSNK1G1, ARSB, PPIB, ZDHHC13, ITGB1, MMP14, KIAA0753, ARSK, UCHL1, SPRING1,
BBS7, C5orf15, FAS, RAB31, TNFRSF10B, ALG2, REXO2, COPB1, GNB4, ZDHHC9, AP1S1, ACLY, GOLT1B, CAPZA1, SLC35G2, STX6, ACTR3, SRP72, IKBKE, BZW1, TPM4, FXYD5, TMOD3, SRPX, B4GALT1,
TMEM254, SNX6, DDOST, COPB2, TMEM260, BMAL2, PRKCI, MOB1A, LPCAT2, ANXA1, EMC1, ERLEC1, TMX3, TMEM39A, FAM114A1, SNAP23, ADPGK, APMAP, ARF3, NCOA7, RAI14, MANEA, SEPTIN2, EXTL2, PCYOX1L,
RAB32, MESD, SAR1A, BRD3OS, AP3B1, CD200, IFNWP19, HSPA13, GALNT7, XRN2, LIPA, MSN, JRKL, CSNK1G3, EIF5A2, ERLIN1, QSOX2, PDIA6, TMEM50A, DOCK7, ABRACL, SLC39A9, MCUB, SRSF9, SGPP1,
B4GALT4, ARFIP1, TRAM1, SPA17, SEC61A1, P3H3, RAB11A, STX2, PLK2, SRD5A3, NME2, CUL4B, TARS1, ALCAM, TOR1A, NXT2, DTD2, ULBP2, TMEM181, ADAMTS12, SEL1L3, TBL2, FEZ1, ARL2BP, IFT70B,
SEC23A, VPS41, PDCD6, GARS1, TMEM44, CPD, CALR, GALNT4, CENPN, TM9SF2, DNAAF19, ATP1B3, ERO1A, SLC30A5, LAMC1, RALB, OSMR, EBNA1BP2, FADD, FKBP1A, RARS1, GPR137B, LDAH, SELENOF, MAML2,
ACTL6A, UNC45A, ELOVL1, EIF2AK4, SMURF2, TMEM167A, CEP164, PTPN9, UBE2Z, BAZ1A, VEPH1, PRDX4, IMPDH1, OSTF1, ADAM10, PGM2, KIAA1549L, MTX1, SND1, SHTN1, MCFD2, ARPC1B, RPE, SS18, ENC1,
TLCD3A, OAT, GOLM1, UFM1, WDR11, PACC1, SLC37A3, P3H1, TRIM37, TVP23B, PRTFDC1, ARPC3, DGKA, POP1, DEGS1, RNPEP, AMMECR1L, TNFRSF10D, BCAT1, ATP13A3, AFAP1, GPR176, SWAP70, ACTR2, POGLUT1
